Organism: Homo sapiens
Source: Probes & Drugs

Targets (11):
- RAB9A (RAB9A, member RAS oncogene family): biochemical pActivity 5.55
- TSHR (thyroid stimulating hormone receptor): biochemical pActivity 4.9
- ALDH1A1 (aldehyde dehydrogenase 1 family member A1): biochemical pActivity 4.75
- PTPN11 (protein tyrosine phosphatase non-receptor type 11): biochemical pActivity 5.15
- RORC (RAR related orphan receptor C): biochemical pActivity 6.75
- NPC1 (NPC intracellular cholesterol transporter 1): biochemical pActivity 5.5
- SMN1 (survival of motor neuron 1, telomeric): biochemical pActivity 5.4
- HSD17B10 (hydroxysteroid 17-beta dehydrogenase 10): biochemical pActivity 4.5
- KMT2A (lysine methyltransferase 2A): biochemical pActivity 5.15
- MEN1 (menin 1): biochemical pActivity 5.15
- MAPT (microtubule associated protein tau): biochemical pActivity 5.28

Compound: WAY-647489
